mmu-miR-148b-3p
Mus musculus, Enrichr library miRTarBase 2017

Set type: experimentally supported targets of a microRNA
Resource: http://mirtarbase.mbc.nctu.edu.tw/

Genes (28):
Tmem178b, Stxbp2, Arrdc3, Ets1, Adam19, Ccna2, Rad51c, Hemk2, HLA-E, Ms4a15, Hpca, Dnmt1, Psma4, Cpm, Mbp, Robo1, Camk2a, Cybb, Chrna7, Ociad2, Grik3, Gpr157, Snx27, Lypd1, Tbc1d24,
Scml4, Mrpl51, Itgb3
